Organism: Drosophila melanogaster
Source: Gene Ontology annotations
Aspect: molecular function
Evidence codes: IBA biological aspect of ancestor; IDA direct assay; IEA electronic annotation

Genes annotated directly (1):
- Ho: enables, IDA PMID:15096210; IEA; IBA

GO term: heme oxygenase (decyclizing) activity
Catalysis of the reaction: heme b + 3 O2 + 3 reduced [NADPH-hemoprotein reductase] = biliverdin + CO + Fe2+ + H+ + 3 H2O + 3 oxidized [NADPH-hemoprotein reductase].
Identifier: GO:0004392
Synonyms: haem oxygenase (decyclizing) activity
Parent terms: is a oxidoreductase activity, acting on paired donors, with incorporation or reduction of molecular oxygen, reduced flavin or flavoprotein as one donor, and incorporation of one atom of oxygen
